Organism: Homo sapiens
Source: ChEA3, literature ChIP-seq library (part 2 of 2)
Content: genes bound by the factor in one published ChIP-seq study

Putative targets, continued:
SNORA16A, ASB8, RYBP, THAP10, KRABD2, XPNPEP3, CPN1, WDR27, LRSAM1, CALR3, BTRC, CHODL, USP10, ATG16L1, IRGQ, GTF3C6, PTPN12, PEX3, VPS37B, MEFV, CREM, SFSWAP, RINT1, ORC1, HPCAL1,
ASAP2, ATP6V0A4, TTYH3, CMAHP, BTBD19, RPS3A, SEC11A, MMAA, UGDH, ZNF569, ZNF529, GHR, ZNF646, REV3L, GRIN1, LINC00200, PTPRH, FAM89B, TCHHL1, RWDD2B, ZP3, MFGE8, GPR20, PECAM1, PPIAL4F,
CHI3L2, CCNT1, KLHDC4, TIPE3, CTSD, HSPA9, PMS1, TPD52L2, COPS9, USP36, AQP2, WNK2, TAL1, OGG1, EDEM2, TAF7, ZNF451, MAP3K6, ZNF35, NXT2, COQ8B, NDUFB9, NGFR, GHRLOS, TNK2,
SIGLEC17P, MED10, RHBDL3, RPSA, GOT2, CLEC9A, INTS3, THRB, MED14, NEURL1B, SREK1IP1, ZBTB42, ZNF397, PGGT1B, RPS15, XPNPEP2, CYP19A1, SUPT6H, CFAP36, UBE2V1, TRPC2, MPPE1, RARS1, MMADHC, SLC6A4,
TUBA1B, IDH3B, ADH5, DIABLO, PCDH8, JOSD1, PCBD2, PHB2, TES, PAPOLB, ZFP92, SART3, CNTNAP2, PDPK1, FAT1, MAGI2, KRCC1, ZNF548, OXSM, PPIF, THUMPD3, ZNF177, FBXW8, HDLBP, NAA60,
SETBP1, ING2, ZNF597, SLC22A11, MEX3C, SIN3B, HNRNPUL2, RNMT, H2BC13, LTN1, DR1, DEPDC1B, LSM8, ZFP82, CMTR2, PAX8, GPALPP1, ARCN1, RNF216P1, MPV17, DIO2, NEK4, ROPN1L, P3H4, PTMA,
MRPL3, AK1, GSR, U2AF2, RMND1, HSD17B12, SGTA, KBTBD4, DMTF1, HDAC10, CSTF2, NOC3L, TMEM115, IGSF22, DYNC1I2, CASC2, IL2RB, RIPPLY3, STYXL1, ARAP1, DHX30, PRDM2, LAS1L, LRRC49, ACD,
SIRT4, MTMR2, ZNF609, PKIB, MCM3AP, MTBP, PDE4B, HIVEP1, TOR1AIP1, NCSTN, VGLL4, DKK3, MYLK2, EIF2B2, ASPG, RILPL2, FOXA2, DSN1, DNAJC1, COMMD10, CDC42SE2, TOE1, ACSL6, STAT2, PRKN,
SEMA6A, BCL10, SNAP47, ICAM2, SLX4, CIRBP, SEZ6, SLC6A13, ZC3H3, LRRC27, PHF5A, ABCC1, ATP2A3, MAP2K3, RXRA, INTS6, POLR3D, TMEM67, BAGE2, RPH3AL, MDH2, USP14, INSIG2, CD6, ZNF805,
UQCRFS1, PRKAR1A, RHOU, BRWD1, RSPH1, NUP107, ZNF219, MLLT1, SNAI1, RPL23A, TMEM209, CXCR4, TBC1D21, ATP5PO, HASPIN, RAD51AP1, GAPVD1, EIF3I, PADI1, HNRNPA1L2, LYZL2, EZR, MMP9, CDC42SE1, HAUS6,
ZNF331, EIF1, PAIP2B, RFTN1, STAB2, ULBP1, HTT, TEX2, MIRLET7G, PALM, ELOA, CCDC59, ARRB2, GNG12, STK32B, TSPY4, OPLAH, EIF2B4, STAT3, MTHFD2L, ZNF74, GNAI2, POP4, PRDM16, ZBTB35,
RUNX1T1, CTTN, USE1, SSBP2, HPN, ZCCHC3, PCOLCE2, ZC4H2, TBXAS1, NUFIP2, PDE2A, TRIM22, FNTB, PTPA, ZNF155, UCKL1, GNA13, OLFM3, TMEM41B, KLHL31, ZNF469, PLCG2, CD2BP2, NOL4, CHMP2A,
ATP6V1E1, NFYA, RFT1, SUPT5H, KLHL9, CD68, LRBA, FAM161A, MAP2K7, CRBN, ZNF286A, MACF1, PKN1, NCDN, CEL, PLD3, USP32, STRN, CBX4, DLL4, DPP7, TNRC6C, ATP9B, UBE2V2, FAM120B,
TLR2, RAB11A, MAP2K1, MYO7A, PLEKHA6, GNB5, NELL2, F2RL1, UBAC1, CRACD, ASB3, GOLGA2, RAB2B, NOTCH2NLA, VRK3, MDN1, SLC35A5, NDUFS8, ETF1, PAK3, PRSS1, UBAP2L, CBX8, ZNF274, POLG,
DSC3, PRKCSH, ADAT2, CD1C, ID3, RRM2B, CCNJL, SNRPG, AZGP1, ARHGAP35, CRTC3, MRPL12, TM4SF1, ITFG1, NRGN, SNX29, CCDC15, LAMTOR3, PACC1, SNRPD1, PPFIA1, STK24, MRPL51, POTEG, AP3S2,
ZNF717, TTC29, ODAD4, ZNF165, PRIMPOL, SH2B1, PPP4R3A, SIRPG, UNC50, DNAJC28, SORCS2, ABCA4, SHC3, PRDX1, ADCY2, PLPBP, FOSL1, DAB2IP, METTL2B, ICE1, GLRA3, GATAD1, TMCO1, PSMG3, TMEM101,
LMBRD1, CNGB3, KLHDC2, CHCHD6, ZNF484, CENPT, VN1R4, LMO1, DNAH10, HSP90AB1, PISD, KIF2C, SKIC8, UTP14A, KCNN3, TIGD3, CDS2, ISY1, YIPF3, WASF1, SIN3A, TRIL, GPATCH1, RIOK1, CCT2,
POGZ, RDM1, LRP5, GCH1, ZMYM5, IL31RA, MYO5C, NOTCH2, MLXIPL, RPS23, LTBR, C2CD2L, ANKS4B, ALKBH4, DHX33, QTMAN, GPR108, ZNF586, TAF10, PTCH1, RBSN, KRABD4, BLOC1S2, RGS3, P2RY2,
SMARCD2, SULT6B1, WNT9A, PALB2, PPP2R3B, MMP28, PINX1, EEF2K, KRR1, NR1D1, ZNF621, RPS6KB1, PAG1, MRPL40, ENTPD4, RPS19BP1, CEBPZ, PPME1, TGOLN2, GLT8D1, THG1L, HOOK2, MST1L, ASF1A, PITPNB,
SCAND1, ERICH1, ZNF875, CPT1C, HCLS1, CX3CR1, ZNF121, MIR609, SLC2A1, MED6, LCOR, TDP2, KIF18A, TUG1, ABI1, FAM9C, KARS1, CACNB1, TAF1A, SETD1A, PVALB, TFAP2E, GOLGA1, SPRED2, NSL1,
SNORA28, PEDS1-UBE2V1, DEPDC5, BNIP2, TMCC1, HPS5, SHE, MYO5A, CBX7, RHCG, RAB33B, MED31, TNFRSF9, EPRS1, TGS1, SUCLG2, PDRG1, CTF1, NSA2, LYL1, SCN4A, VCAM1, HSPA5, SNORD37, BTG1,
RNF38, XRCC5, KDM3A, MAP1LC3B2, ZNF431, RSAD1, LMOD1, ZNF549, VSTM2L, HERC4, YWHAG, LTV1, PDIA6, ZC3H18, CCDC9, PLEKHA3, RBM3, ANXA11, NBPF10, SGO1, KMT2C, CYFIP2, DRC8, TRMT11, ECD,
METTL5, ZBTB1, TBC1D31, MCM8, ABCF3, MAS1, CDKL3, ROBO3, TCF15, KIZ, ZNF185, ZNF8, CHCHD5, ZNF335, USF1, KLF3, RPLP2, BMS1, FADS2, NCKIPSD, MAPKAP1, TAF6L, SIRT1, PARN, FHL3,
CLN8, NOLC1, CD226, TRIM4, HERC1, GLT6D1, SNX14, ZNF230, GRID2, YRDC, RPGR, SNF8, SBDSP1, RAB18, TRIM41, ATP10A, P3H1, OPA1, ZNF205-AS1, UBA7, BUD13, ZFP36L1, NDUFA13, PPP3R1, COP1,
NEURL3, CSF1R, TNFAIP6, CBR4, EXOSC8, SEH1L, INSR, CLINT1, CAMTA1, TEP1, GRB2, PPP1R3B, DCP1A, APRT, OTOF, UNC13A, ZNF22, TOGARAM1, PRPF19, EIF3H, TMEM236, RPS7, HBEGF, LMNA, NCBP2,
TUBB1, BAGE3, ZC3HAV1, RAB3GAP2, LINC01512, PDE4A, HEXIM1, DCLRE1A, POLR2C, MAD2L1BP, CKS2, FBXL15, MYL10, TUBB4A, DMWD, DCTD, RER1, PNKP, MBNL1, LRRIQ3, EEIG1, TSGA10, PNPT1, FAM177B, ZNF384,
FIZ1, GRIN2D, SLC25A29, PCSK6, DHX37, NAA35, MUS81, RANBP17, ECHDC2, WDR4, CYP2F1, RNASEK, EXD3, JUP, SNTB2, UQCRQ, APCDD1L, TPRA1, CACNB4, MGAT1, PTPRN2, RBX1, DCAF8, INO80E, ILDR1,
CFAP52, SLC38A1, YAF2, MAP3K8, FASTKD4, DNAJB6, EPHA8, KIRREL1, LPGAT1, ZDHHC7, RB1CC1, EGF, ZNF721, KBTBD8, FAM149B1, VPS13B, COPS3, CENPN, FAM161B, CRNKL1, SFXN3, LIPT1, STK11IP, STMN3, WNT5B,
DHRS7B, MTTP, HIC1, INTS12, TXN2, STAT6, CPNE8, TERC, UBOX5, CLASP1, SHISA5, TSKU, GOLIM4, ZNF778, PRKAR2B, MFF, ZCCHC2, TOMM5, MBD5, H4C8, CLTA, MIR133A2, KMT5A, OR2W3, EIF6,
TBCD, POLN, MLEC, DCAF12, JMJD4, RAD51, LY6H, ANKLE2, PHF21B, POLR1B, OR7E91P, HMGXB3, MAGED2, ITGA3, ERN1, G3BP1, OGA, PGBD4, TNRC18, NDUFA8, SASH3, PAX1, GON4L, FUT1, EIF4E2,
HAUS8, ADSL, MIR30D, MRPS14, ZNF174, DOCK1, SUGT1, FOS, ARMC5, TK2, IRF8, SDHAF2, NCKAP1, FSTL4, UBTD1, NLRP2, SPINT1, GRM1, CCDC122, KANK4, ADPRS, MRPL48, ZPR1, UTP23, SLC6A9,
SHPK, FZD7, BCAS1, H3-3A, SMYD3, TCEAL9, AQR, MKLN1, PYGO2, MRPL2, NIBAN2, TFCP2, LRRFIP1, LSM5, ZMYND8, UBAC2, MAK16, RTTN, LIPH, MRPL45, ZNF394, MGLL, FADD, EBNA1BP2, SECISBP2,
BLM, LRRC25, ZC3H11A, ACOXL, MS4A6A, MTHFD1L, DDX11, DNAAF5, PLCB3, STAT5A, DBI, MYT1, PADI4, AP3B1, NINJ2, SPSB1, ZKSCAN4, NIPSNAP1, EMC6, ANKRD12, MVB12A, ZKSCAN7, SAG, OR1E2, NEDD9,
TBP, COX5B, CCSER2, EFCAB3, ZNF200, BOC, NCKAP1L, RNASE12, PCTP, SMARCD3, FAM53B, FKBP14, CTSC, LUZP1, COMTD1, EML1, CDK5, AIPL1, NMS, LTB4R, ATP4A, VPS33A, BLZF1, TMEM60, ARHGAP27,
RANBP3, GNA15, TRAPPC12, RPS14, TGFBR2, MAP1LC3B, TSC1, ASB6, TRIB1, ZNF32, WARS1, CLEC10A, DNM2, ZNF304, JUNB, MCPH1, USPL1, CNOT10, AHR, EIF3G, PRDM10-DT, ZBTB7C, CHIC2, TRAPPC2, EFEMP2,
NDUFS5, EPC2, DDX56, SASH1, FAR2, MED13L, INPP5B, GTF3C3, ZNF287, DPH1, PSMG3-AS1, SGMS1, AIP, BRSK1, WFDC3, MDS2, COPE, SHANK2, ZNF528, CCDC28A, CHRNB1, ZNF524, MTSS1, MDGA1, LPIN3,
SETX, CCDC137, PRDM4, ZNF577, DNMT1, REL, SREK1, PLA2G6, NLRP5, SAMD1, SDHC, SDHD, DPH3, LYZL1, DEPDC4, PRKAG1, MKRN1, STK17A, ESRP2, CDH4, WDR37, SPC24, JAGN1, ADORA3, AP1M2,
ZKSCAN8, PSD4, FOXI2, NFAT5, BCL7C, TNP1, TMEM87A, TTC28, TCERG1L, PEX2, FBN3, ZNF780A, PCBP3, PRDM15, SEC23B, METAP2, SIRT6, CCL27, GPRIN1, AKAP10, HAUS5, RECQL, PRMT9, ERGIC1, ZNF830,
YARS1, STK35, ZNF324B, RAP1GAP, CCDC33, ZFYVE16, MSN, UFL1, NPR3, CMKLR1, MED20, AURKB, MIR142, SCOC, SMAD6, CENPM, STAG1, OR10V1, ORMDL3, WDR53, SNORA14B, AZIN2, ZNF790, CHST11, PKD1L2,
PER2, NFASC, RAB3IL1, GPATCH11, ASB1, SRPRA, PPP2R5E, SULT1E1, VPS4B, YWHAB, ZC3H15, KCNJ12, WDR12, SHC1, ZNF622, PITRM1, CUTA, RBM7, PRKD2, UTP18, PUM2, SUMO1P1, RALGAPB, EIF5, SART1,
DAO, CHERP, OR4F16, CAPNS1, ACYP2, BUD31, AGGF1, SURF4, ZNF221, IFT172, CDK2AP2, DCAKD, PPM1F, HTR5A, NAA11, ETFRF1, PIGW, POT1, CEP44, MATN2, XPO7, TPP2, DCST1, PROK2, WASH3P,
TRIM24, VCPIP1, TMEM168, CES2, SNX17, IPO4, VPS53, PLCXD1, APOBR, POU2F1, SMUG1, ENTPD6, LIPT2, ANAPC13, DUSP22, AKR1B1, ADI1, SLC2A11, SEMA4C, SMARCC1, FRMD8, SETD6, AKAP7, SEC24C, AACS,
ZNF471, MMP24, FHOD1, L3MBTL3, PEX7, RBFOX1, MICU1, SCRN1, SFT2D3, HNRNPUL1, EXOC2, TFF3, GPIHBP1, OFD1, CENPQ, GRSF1, KANSL1, CTU1, SCUBE2, CCT6B, HSBP1, RPL27, TRRAP, CCNL1, LRP10,
KBTBD12, FUBP3, MAGIX, RNASE1, ZNF284, EAPP, TRPM3, TMEM132B, MYB, DSCR9, CCNT2, SDHAF1, PSMC1, FAM124A, SKP2, CAB39, TMEM161B, HECW2, RAB43, COG6, CRK, MCAT, CASP8, MOV10L1, M6PR,
MTX3, CACNA1B, NFATC2IP, TAC4, YES1, STK40, OXNAD1, MLLT11, ATP5F1C, TOMM22, GLE1, BCL11A, DHX36, LSM4, APLP2, FKBP4, NONO, DPH2, SACK1A, SCFD1, PTP4A3, TARS2, CD83, BTN1A1, DCAF5,
SEC23IP, LYPD6B, SMARCA4, CPAMD8, ZNF324, RAD51B, PGPEP1, AAK1, F7, DMRT1, HIGD2A, SIGLEC5, LMBRD2, COMMD5, RAB34, CCDC3, KAZALD1, ZNF567, RAB37, RANBP1, CLPP, LATS1, ERP44, VENTX, SUSD6,
SASS6, PREB, TFPT, NCOA4, GARIN5A, MOXD1, PRMT7, BCOR, AFAP1L1, PGM2, HEY1, CCL25, IL2, RNF214, ZNF512, RANGAP1, MDH1, AP3B2, CAMTA2, RIOK3, DIO3, CDH13, ETV2, GTSE1-DT, CPA6,
ZNF2, USP20, CRYGS, LMTK3, TET3, HAT1, ZNF585A, FCER1G, KANK1, KLHL36, POLR3A, PDE10A, SLTM, TBCE, AKTIP, MTA1, OR6A2, ESCO1, AP4E1, CA4, VPS13D, WSB1, CLCN6, IQGAP3, DCTN3,
ZNF763, TM9SF1, HNRNPK, PDE4D, NUDT15, BBIP1, GOLGA5, TAPBPL, CACNA1I, TVP23B, YME1L1, KCTD7, SCML1, BCAS2, TMPO, SYNE2, CTSZ, UGGT1, USP12, PFDN2, OPTN, SKA1, PIGU, ZKSCAN3, MTOR,
ZSWIM6, NECAP2, FAM24B, ZNF638, SYNE1, TOR1AIP2, RPS6KA2, NSUN4, OSGEPL1, LAPTM5, HNRNPA3P1, ZMIZ1, MXD3, RPL15, ACTR3, PYM1, ZNF24, KLHDC10, ARID1B, GRAMD4, SH2B3, AGPAT5, CSRNP1, NEK3, ZNRD2,
AHSA2P, DHDDS, TREX1, MTF1, ZNF266, ZNF706, PENK, PDGFB, SDHA, KCNIP2, ECE1, LINC00339, TNFAIP3, DYNLRB1, TMED7-TICAM2, METTL3, GNRH2, UBA5, SH3GL1, KAT5, MIR17HG, ARPC4, ZNF655, ZNF561, ZNF473,
PIH1D1, ETV3, PTPN2, TBCK, SEPHS2, CLCN2, MIR557, ENDOV, ARMC10, TESC, CYRIB, NMNAT1, NCR2, RECK, CEP350, SNTG2, RCAN3, HTR3E, ATF3, HMGN1, MIAT, MIER1, CYB561D2, ADAM29, SERPINB5,
ITPR1, H3-5, HERPUD2, CMKLR2, SYT6, FIS1, GNG8, OR1K1, GPR25, MTMR9, SECISBP2L, UBP1, MAP1S, SCAF11, CAP1, RPS16, SLC60A2, TMEM68, ABHD2, MAP3K13, MAGEF1, CFAP53, SF3B4, TAF11, INSIG1,
YTHDF3, DARS1, PPM1B, COQ4, FAP, PRKCA, TMED3, MYO1F, MYO1C, CCDC148, MRI1, IQSEC1, GOPC, LSM7, LTO1, TBC1D15, FKBP5, XPC, DNAJB12, ANXA4, CST8, DHX38, RNF145, ATP5PD, TFIP11,
GPX4, CEP72, GABPB1-IT1, RAB3IP, FNDC3B, KMT2B, BORCS5, GMCL1, XPOT, BHLHE40, ASAH2B, RARRES1, IL17RE, CHST15, RNF168, GLTPD2, SLC16A3, SMIM11, TRIM36, BANP, MSI1, FBXL5, FMNL1, GSTCD, PRPSAP2,
IL7, HIVEP3, RBM39, TPO, MORN5, HTRA2, TMEM187, THOC3, PPBPP2, POP5, CXXC1, GUCY2EP, DHRSX, ALG13, PRKAA1, KATNIP, CEP250, CHST1, CDCA5, TOP3A, UNC5B, SGO2, UBXN7, FLYWCH2, ULK4,
TLX1NB, SERPINB2, PARD3, CES4A, XRN2, IRS2, TNFRSF13B, TMA7, RNF6, DLEU7, ZNF787, ARID5A, PHF23, NOB1, NECAP1, GZMB, NME8, EIPR1, SEL1L, TOM1, TCP1, CARD8, ZNF19, TXNRD1, GLCCI1,
XRCC2, EIF4A1, SOAT2, TPRKB, PMPCA, ZCCHC24, ABHD17A, CDH12, TRMT112, ALOX12B, ZNF319, CFL1P1, SLC29A2, ZNF77, CHMP7, USP16, CAVIN2, MTMR4, CSNK2A1, KIF5C, PRMT6, JAK3, DAZL, DCTN4, PIGC,
HIP1, SLC35C1, PRDX3, MFAP1, ADCY7, TTC23L, ODF2L, ADGRE3, CMIP, TRPC1, COPS7A, WDFY4, WDR45B, ARID3B, P2RY1, IER5, ZNF429, RPL22L1, DUSP4, EN1, RANBP9, ZBTB43, METTL9, PYCR2, DCSTAMP,
ZNF318, HEATR1, PSRC1, GABBR2, RTCA, PGS1, PPM1A, PDCD6IP, COL6A1, NOP53, CRTC2, CNMD, POMT1, SERPINB9, FAM50B, KRTCAP2, MICALL2, SUGP2, ENOX2, STXBP5, ADAM6, TMEM216, ZNF542P, KMT2E-AS1, KLHL28,
FCGRT, GLIPR2, PRKCQ, PABIR1, SOCS3, ZDHHC16, ZFP36L2, CEP43, ALS2CL, HARS1, NLRC3, LDLRAD3, ACSBG1, CECR2, TMED9, URM1, RASSF1, MANBA, LRRC8D, RRP12, CD34, ARIH2, TULP4, ATP5MC2, BAK1,
DSPP, IRAK1, SLC17A9, SMIM26, IL21R, CELSR1, SENP2, BOD1L1, TXLNB, SCARB1, CPEB4, CYP11A1, MACROH2A1, MVB12B, MOB3C, DNAJC2, EID3, DACT3, UBXN2B, ABR, TRNT1, STX18, PLAAT5, ZNF114, LAMC3,
IFT57, ABCA17P, ABCD4, RHOT1, UBXN4, ZNF547, PAQR4, TRNAU1AP, LRP3, POLR1A, INHBB, FRG2C, STARD3, FRY, GPAT3, NFXL1, EAF1, LRWD1, SFRP4, MST1P2, ZDHHC14, AMD1, PTPDC1, OSR1, TLE4,
MTRF1L, TIPE1, LONP1, LRRC47, CD58, BFAR, PFKFB3, TTK, EFNA5, ARHGAP15, GDF15, POLA1, CNNM2, EYA3, IKZF4, RPL38, MEI1, PODNL1, RBM5, PTHLH, SLC6A12, ZNF143, IK, ZNF667, DNAJC14,
EDEM1, NSUN2, SLC39A9, CRADD, IL12RB1, CHRM3, ANKRD50, TAF1B, SDHAP2, MINK1, CRACR2A, CRKL, PPP4C, FNBP1, ZDHHC4, FAM197Y2, POU1F1, ZBTB24, CD276, BIRC8, TMEM11, ZNF594, ITGA11, VPS8, AFG1L,
MR1, AIMP1, CROCC, YWHAE, NXT1, OSGEP, NME1-NME2, CDC42BPA, NECTIN1, SLC12A2-DT, NOL12, RAD1, HS6ST1, UBL5, SLC5A9, SNORD97, GPR61, LYZL6, ZCWPW1, VAV3, PEPD, PLEKHG4B, RALY, HIBCH, GNE,
NLRP6, DUSP16, RPLP1, GFI1B, FBXL7, GGTA1P, ZNF263, STX12, SPDYE6, ARHGAP31, HNRNPD, PHF12, FITM2, MIR148A, GNS, OMA1, ZNF829, MIR145, ABCG1, USP48, ZNF557, ARHGAP39, ZNF696, STAMBP, LYPLA2,
LMAN2, CNBP, AZIN1, TOP2A, CDK19, DBNDD1, PODXL, DPP8, DUSP10, LSM1, NFE2L1, MIR597, PDF, WASL, NMRAL1, CDH23, HSPG2, CSNK1G2, PIK3R1, GTF3C2, LIPE, WDR5B, RNU6ATAC, TRIB3, DNMT3A,
RASA3, GBP5, TFG, RYR2, ARHGAP24, ACAP2, PMS2CL, CLDN10, GNB4, GNAL, EIF3B, CLK2, METTL6, ZNF227, BRCA2, MIDN, IMP4, NDST3, LRRC45, KRT17, WDR18, P2RX3, BMPR1B, SEPHS1, TMEM94,
NDUFA12, PDLIM7, HNRNPA0, TMEM138, DGCR6, LINC01816, BIN3, PRKG1, AMPD3, GTF3A, CYP2W1, GEMIN7, RPL7L1, GNPTG, ATG10, MIER3, SIGIRR, DDX18, PGAM5, RAC1, MMUT, RPS27, PIGF, KMT5B, COX8A,
TRNP1, NR1H2, ZNF252P, NUFIP1, MYBL1, SRSF4, NCAPD3, DMAC2, TMBIM4, TGDS, CHN2, CAGE1, IFI16, PHF2, DLGAP1, SH3BP2, TNR, TACC1, CFL1, UCK2, SLFN14, CPEB2, TMIE, DDX17, SMAD2,
PDCD2, CCDC134, FLT1, CHMP3, STK32C, TBC1D16, BID, IFNAR2, ZNF551, IFNA14, MRPL44, RPL18AP3, ATG5, TMEM102, GP6, RAB4B, FOSL2, CCDC102B, PPM1M, ZNF593, PSMB3, ZNF276, DBF4, PI4KA, DUSP6,
TM6SF1, PCDH12, GSG1, RFC2, SRCAP, ELF5, BRI3, RNF34, VTA1, ACSS2, ALOX12P2, UBALD1, SNRNP40, NBEAL2, AFG2B, PIGL, C1QTNF6, TMEM127, BCL2L1, TTTY3B, ZMAT3, SERPINE3, TRAPPC2L, CPSF3, WT1,
SNU13, CSNK1D, ELF2, CCDC142, ATN1, ASXL2, KDM1B, FARSA, CD9, OR4D1, ITGB1BP1, ACTN4, ITPRIP, OR4C46, H4C13, SLC33A1, STAMBPL1, SDHAF3, KRI1, CEACAM21, SLC26A6, WAS, TMEM51, VSTM2A, FIBP,
TMEM179, RUBCN, TMED7, HLCS, USP4, TCHP, AHCTF1, ZNF570, FANCD2, ZNF267, ENTREP3, NOP10, KIAA0232, EGLN2, TMEM131, GSE1, GTF2H1, ATP13A1, ERI2, PURB, ZC3HC1, PSMB10, GAPDH, IRF5, ARF3,
PBX1, PIP5K1C, STT3A, ZNF140, MS4A15, TUBG1, MZF1, NSUN5, TJP3, PIGB, PIK3C3, MEF2B, SIGLEC8, ASGR1, SDHB, SELENOK, STARD4, TECPR2, YIPF2, ESM1, FUT8, GCLC, COL24A1, ETFA, BTF3,
PLEKHG1, MIR9-1, PAPOLA, GFOD1, GNA12, DIS3, TSPAN4, PARP6, TTTY18, TRAPPC4, UBE2L3, COPS5, YTHDC1, ZNF461, GUK1, ARNT2, HEMK2, TRAF7, BAZ1B, ICAM1, AGRP, LINC00207, XKR7, NIP7, ZNF433,
RALGAPA2, FOXN2, KCNQ1, HJURP, SERPINB12, UBE4A, FEN1, BMS1P4, AHNAK, ACIN1, AGRN, UNC13D, MAP3K14, PEX16, IRF2, EPM2AIP1, GOLM2, CCDC88C, RAB5A, OSTM1, ELK3, MGAT3, BCKDK, PTTG1IP, IFT122,
LHFPL4, CCPG1, KISS1, THAP8, EXD2, IRAK3, TBC1D8, TSR1, ZNF329, GJA5, P2RY6, AMIGO1, MYBBP1A, TTC12, UBL7, ZKSCAN5, ROCK2, HTR1E, SSTR2, COX16, SPARCL1, IER2, ACCS, SLC35F5, NR1H3,
MCTP1, OTUB1, ARHGEF7, ITFG2, ZNF449, CENPC, SHOX, ANP32E, ZNF592, STON2, STX4, RRP15, SERHL2, POLM, RPL11, SERPINB7, GPR68, PRSS55, GEMIN4, U2SURP, ZSCAN9, STX11, SLC25A3, DLGAP2, OSTF1,
MIR922, CSK, H4C16, IRAG1, HDAC4, SLC25A15, VPS18, TXNL1, TSSC4, TEX261, MDM4, KCTD2, GALNT13, SCARNA1, CCP110, ULBP2, ZBTB16, USP19, MPRIP, KIF14, CEACAM18, WDR13, UBA52, DIS3L2, SLC1A4,
PHYH, PRKCB, CAPN10, TBX1, GTPBP4, TAFA5, RNF149, DEFB115, TMEM39B, ARHGAP8, ZNF595, SLIT3, CCND3, DLK1, PHKB, CSF2RA, KATNA1, JARID2, ACOT11, NAV2, KIAA0753, MYO1G, RPP14, SRD5A3, ZSCAN31,
VAMP7, PIM3, MIIP, TNS3, ZNF710, ZC3H10, OSBPL3, NRXN3, ZMYND10, SPATA31C1, ZFC3H1, CREBZF, DGKD, CHST13, ZBTB7A, C9, GAB1, GPX1, PNLDC1, MAGEH1, SNX20, RABIF, OCEL1, GRB10, OAS2,
SLA, HEY2, PAQR7, SYNJ2BP, ELAVL1, SAMD14, ZNF407, PDCD11, TUT7, RAPGEF1, MRPL16, TRIM35, STAM, TSPAN18, TNFSF9, SOX1, ARHGAP19, AMDHD1, CLEC1A, SPRED1, NRP2, AMZ1, BTN3A2, NDUFB5, PCSK5,
BBS4, PXMP2, DLST, MIR202, KIFAP3, CNIH1, C1GALT1C1, MRGPRE, ZFPL1, NFIC, TG, OR4D11, CALCOCO1, MINDY3, RAD52, OR2T8, TMEM128, ACTR6, MRPS27, MEAK7, THUMPD2, HEXA, UBQLN1, SFTPB, OGDH,
ZNF668, RSPO4, TNFRSF19, HAX1, MRPL49, POMP, LUC7L, CCL19, ZNF26, THAP2, DDX47, EPB41L5, FAF1, PLCL2, NGRN, CLPTM1L, KCTD10, PPP4R3B, MASP1, BAD, CMTM7, PRDM12, RABGEF1, DDIT4, MYRIP,
ITGB6, PPP2CA, SNRPB2, DRD5, ZDHHC18, FBXL9P, MBP, IL10RA, LYRM1, DIP2C, RAB35, RDH13, AP2B1, CELSR2, SRP54, RPL34, RALB, CCDC97, MIR150, PIK3AP1, CDC42, RUNDC3A, ZNF419, HNRNPL, OR2B6,
TMEM131L, TRUB2, ZFYVE19, CDC42EP3, RBM19, FBXO8, RPS3, STXBP1, FPGT, ZSCAN5A, CTNND2, SH3BP5L, IL3RA, SYT15, SRXN1, ZNF546, ERC1, GTF3C1, HCFC1, REEP2, NTSR1, VIRMA, XBP1, ZNF699, CPT1A,
NCEH1, ACOT8, HNRNPF, SP110, ZNF780B, RNH1, MRPL24, ANTXR2, CHMP5, CDC37, H2BC5, TSG101, NOTCH1, SLCO2B1, HEATR5B, GIN1, MYLK, CREB3, CD164, LEKR1, NPRL2, ERH, AAAS, ENY2, RASGRP2,
AKR1E2, FAM193A, KCNIP1, AP2A1, PIK3R5, EXOSC1, RFC5, CFLAR, CD46, FUNDC2, RGS9, POM121, FUCA2, B3GNT2, NSMCE1, CAPN13, PLEKHM1, SLC17A5, BHLHA9, CHST5, MAP6, PSMC2, SLC44A3, GPT2, UNC13B,
SF3B2, DDX27, GJA8, ARL5B, DOK7, MIPEP, GALNT2, FBXO15, ARHGEF2, GLIS1, FOXO1, OPA3, MIEF1, SERTAD1, RNASEH1, POLR2K, SMNDC1, SMC1A, LENG1, PDE6B, IQCF6, NID1, SLC44A2, PTP4A2, CD1D,
SENP5, CAMK2B, DENND4B, USP24, WASHC2C, FUT4, MYT1L, KYAT1, ATP5PF, CES3, MTA2, DAP, PDCD1, BCL2, TM4SF18, PSMB4, TIMP1, ELOF1, MIR23A, COLEC12, DCUN1D3, KAT6B, AADAT, ZNF112, FOXD2,
SMG6, TAF13, CTBP2, SPATA1, MIR130A, KLHL23, SLC4A1, EHHADH, TRAF3IP3, MTERF4, COL18A1, ZBTB7B, SNUPN, ZNF18, INHBC, TESK1, YPEL5, CSTF2T, TNFRSF1A, EIF2S2, FSIP1, RNF40, AUP1, STMP1, SEMA5A,
GMPR2, ANKMY2, GFPT2, NBR1, GTSF1L, DNAJC15, ANP32A, ZDBF2, TMEM121, AGBL5, SYNDIG1, DTD1, NANP, CREB3L2, CELSR3, IFT70B, DENND3, LINC00114, RNGTT, MFN1, UBXN1, PNMA2, FMNL3, TMC6, CBFA2T3,
ZC3H13, SLC30A6, RPN1, MRPL33, DIRC3, CDKL5, GABPB2, DHPS, TIMM8B, YKT6, CAPG, ACKR2, ZBTB2, TMEM14B, LEMD3, UXS1, RBM12, EIF2B5, OR1F1, PEDS1, HTR2A, WASH2P, TANC2, ZNF716, CATSPER1,
SSH1, ZIK1, ANKRD30BL, VAV1, HNRNPH1, TP53TG3, DHRS2, SPRY1, IRF1, PKP4, MIA3, HMOX2, ATR, CCNI, ZMAT4, RARG, TTC38, ANKDD1A, BAZ2A, DHCR7, HNF4A, GDAP1, DNAJA3, PRPF4, OXSR1,
NEK10, HINT2, MRPL39, WIPF1, ZNRF3, KDM6B, CGRRF1, TM9SF3, MSL2, ATRIP, ECHDC1, BAALC, TARS1, USO1, SUMO1, GRPEL2, EIF2S3, RPS6KB2, OSBPL7, NDUFC1, HDHD2, PHRF1, LAMB3, VWF, MRPS21,
TOP1MT, TUBB7P, AKIRIN1, ZNF700, E2F3, STAB1, PDSS1, TTC9C, NPFF, CDH22, AQP7P1, DNTTIP1, ADK, PPHLN1, PSMD6, EZH2, TMEM167A, NIPAL3, DUSP7, RPL41, NUP54, CD36, ELFN1, SUB1, STRN3,
PLCH1, DHX32, EIF4EBP2, HM13, HIVEP2, EPSTI1, MRM2, PLCL1, KCNG3, CORO1C, CDK4, XTBD1, SENP7, CRYAA, PRPF3, ZBTB10, CLRN3, MRPS16, PKHD1, ENTHD1, DDX21, GLB1L, NUDT21, GPI, SSR2,
PDE9A, PPP1R9A, XYLT2, ASH2L, NCF4, RAPGEF4, ZNF333, EIF4B, TM7SF3, ARHGAP1, HSPA4, NR4A2, REXO1L2P, RPL30, TTC14, SLC25A6, LCP2, IFT27, JDP2, SUN5, SEC22B, HSCB, BTN2A1, LGALSL, SPIN1,
CST13P, RPL29, COPB2, EMILIN1, KIFC3, MYO16, MYL12B, CHRNE, DENND4A, IFNGR2, ZCRB1, HNRNPA1, ARRB1, RAD50, PTPN18, SEC16A, INTS1, FBXL19-AS1, MCRS1, SYF2, ZNF184, USP17L9P, TM7SF2, SARS1, SPOP,
SLC2A3, ACY3, TMEM154, RSU1, CAPZA1, CCDC57, KIF13A, CHKA, FBRSL1, TMEM87B, RHEB, KLK10, BTAF1, ZC3H12C, RSBN1L, ANKRD13D, CD4, AQP12B, ZNF576, RAI1, KLC1, ATP6V1D, LASP1, VTI1A, SCO1,
CASS4, METTL17, PARL, CTCF, WDR88, FBXL19, DDX50, PRH1, TOR1B, PSMD13, MED11, TRPM5, CRIM1, KNL1, SNX30, CCNB1, SRGAP1, INTS9, GYG1, ALG10B, PIGO, ZNF180, MIR181C, DDX19A, ANTKMT,
CASTOR3P, VPS72, EIF5A2, CYTH4, LZTFL1, UBR7, NPM2, LGALS12, CIAO1, DPM3, ING4, JADE1, DEF6, GATA4, KSR1, CHD9, PXK, PRP4K, KIF21B, AGAP2, SH3TC1, PAFAH1B2, MAPKBP1, GLYATL1, RTN1,
SRA1, MPDU1, CORO6, AFF4, RPL37, POLR1E, TRAPPC1, CDC123, UVRAG, GP1BA, ZNF420, FAM110C, MAPK13, PRPF18, PRICKLE2, TMUB2, LIPA, SLC25A32, RAD9B, RPL6, PTDSS1, SLC9A9, SLC8A2, EIF3K, ARHGAP9,
MEF2D, LRCH4, TRIM63, PREX1, PPIH, VPS29, TSEN54, THTPA, GLA, FYTTD1, RUFY1, IARS1, CDC5L, ALOX12, ZHX3, TXNIP, HSPA12A, CDC37L1, EXOSC5, CCT3, TOMM20, RGS14, RPL32, USP3, GNAI3,
CAMK2G, NIT1, RPL28, PGAP3, USP30, WDR24, HRH2, EGR1, PHF14, KIF3B, ASPRV1, RELA, HAR1B, REXO4, NME9, NLGN4X, CRYZ, SLC25A10, ALOX15B, NEAT1, GSX2, ZNF416, MALAT1

Experiment (factor, PMID, method, cell type, species): FLI1 21571218 CHIPSEQ MEGAKARYOCYTES HUMAN
